# BCL7C

Organism: Homo sapiens
Source: Harmonizome dataset Pathway Commons Protein-Protein Interactions
Set type: interacting protein
Association: protein-protein associations from low-throughput or high-throughput protein-protein interaction data
Measurement: association by data aggregation

B-cell CLL/lymphoma 7C. This gene is identified by the similarity of its product to the N-terminal region of BCL7A protein. The BCL7A protein is encoded by the gene known to be directly involved in a three-way gene translocation in a Burkitt lymphoma cell line. The function of this gene has not yet been determined. Two transcript variants encoding different isoforms have been found for this gene. [provided by RefSeq, Nov 2013] (NCBI Entrez Gene Database, 9274)

Genes (678):
ABCF1 ABCF3 ABL1 ACIN1 ACTB ACTL6A ACTR1A ACTR2 ADNP AFG2A AFG2B AHNAK ALYREF ANAPC1 ANAPC10 ANLN ANXA2 ANXA7 AP1B1 AP3B1 APBB1IP API5 APP AQR ARAP1
ARCN1 ARF4 ARF5 ARFGEF2 ARHGEF1 ARHGEF2 ARID1A ARID2 ARL1 ARL8B ASF1A ASH2L ATM ATR ATRX AURKA AURKB BABAM1 BACH1 BANF1 BAZ1A BCAS2 BCLAF1 BET1 BLM
BRD7 BRD8 BRIX1 BTAF1 BUB1 BUB1B BUB3 BZW1 BZW2 C1orf35 CAD CAMSAP3 CAND1 CAPG CAPZA1 CCDC59 CCNB1 CCNT1 CCT2 CCT3 CCT4 CCT5 CCT6A CCT7 CCT8
CDC16 CDC23 CDC27 CDC42 CDC5L CDC73 CDK1 CDK12 CDK2 CDK3 CDK9 CDKN2AIP CELF2 CEP55 CFL1 CHAF1A CHD1L CHD3 CHD4 CHD7 CHD8 CHEK1 CHERP CKAP5 CLASP1
CLP1 CNOT1 CNOT12 COA5 COL1A1 COPA COPB1 COPB2 COPG1 COPG2 COPS3 COPS5 COPS6 COX5B CPNE3 CPSF1 CPSF2 CPSF3 CPSF4 CPSF6 CPSF7 CSE1L CSK CSTF3 CTNNA1
CTPS1 CTTN CUL1 CUL2 DAZAP1 DCTN1 DCTN2 DDX1 DDX17 DDX19A DDX19B DDX21 DDX23 DDX39A DDX39B DDX3X DDX41 DDX42 DDX46 DDX5 DEPDC7 DES DHX15 DHX8 DHX9
DIAPH1 DIAPH3 DIDO1 DMAP1 DNAJA1 DNAJA2 DNAJC13 DNAJC9 DNM1L DNM2 DOCK1 DOCK2 DPF2 DRG1 DSP DYNC1H1 DYNC1LI2 DYNLL2 EBNA1BP2 EEF1A1 EEFSEC EFTUD2 EHD1 EHD4 EIF2S1
EIF2S2 EIF2S3 EIF3E EIF3G EIF3H EIF3I EIF3L EIF4A1 EIF4A3 EIF4G2 EIF5B ELAVL1 ENAH EPAS1 EPPK1 EPS8L2 ESS2 ETF1 ETV6 EXOC1 EXOC2 EXOC3 EXOC4 EXOC5 EXOC7
EXOSC10 EXOSC6 FANCI FASN FEN1 FERMT1 FHOD1 FIP1L1 FIS1 FLYWCH1 FUBP1 FUS FYTTD1 G3BP2 GATAD2A GATAD2B GCN1 GEMIN4 GFAP GIPC1 GNA14 GNL3L GSDME GSPT1 GSTP1
GTF2I GTF3C1 GTF3C2 GTF3C3 GTF3C4 GTPBP4 GTSE1 GULP1 H1-3 HBS1L HDAC1 HDAC2 HDLBP HELLS HEY1 HIKESHI HIP1R HIRA HLTF HMGB1 HMMR HNRNPA0 HNRNPA1 HNRNPA2B1 HNRNPA3
HNRNPAB HNRNPC HNRNPD HNRNPF HNRNPH1 HNRNPK HNRNPM HNRNPR HNRNPU HOXA9 HOXB9 HOXC8 HOXC9 HSP90AA1 HSP90AB1 HSP90B1 HSPA12A HSPA5 HSPA8 HSPB1 HSPD1 HTATSF1 IER3IP1 IK ILF2
ILF3 ILK INTS1 INTS12 INTS13 INTS3 IPO5 IPO9 IQGAP1 KDM1A KHDRBS1 KIF11 KIF21A KIF27 KIF2C KIF4A KIFBP KLF16 KMT2D KPNA1 KPNA2 KPNB1 KTI12 LDHB LDLRAP1
LENG1 LIMS1 LMNA LRRC40 LRRC47 LRWD1 LSM14A LSM2 LUC7L2 MAD1L1 MAGED2 MAP2K2 MAP2K3 MAP2K7 MAP7D2 MARCKS MARK2 MATR3 MAZ MBD3 MDN1 MED30 MED4 MED8 METTL13
MKI67 MLH1 MLKL MORF4L1 MORF4L2 MRE11 MSANTD4 MSH2 MSH6 MSX1 MTA2 MVP MYH10 MYH9 MYL12A MYL6 MYO15B MZT2B NACA NACC1 NBN NCAPD2 NCAPG NCAPH NCOR1
NCOR2 NDC80 NEFM NELFB NELFCD NFIC NIBAN2 NIPBL NOLC1 NONO NR2C2 NR2F2 NR2F6 NSF NSUN5 NUCLEOLIN NUDC NUF2 NUP153 NUP155 NUP37 NUP50 OLA1 ORC2 ORC3
OXSR1 PABPC1 PABPN1 PAK1 PAK4 PARP4 PARVA PARVB PAXIP1 PBRM1 PCBP2 PCF11 PDCD6 PDCD6IP PDCD7 PDLIM7 PELP1 PFKM PFKP PHGDH PICALM PIK3R4 PKN2 PKP3 PLEC
PLK1 PLRG1 PLS3 PNN POGZ POLD1 POLE POLR1C POLR2A POLR2E PPIL1 PPP1CA PPP2R1A PPP2R1B PRC1 PRKAG1 PRKDC PRMT1 PRPF19 PRPF31 PRPF40A PRPF6 PRPF8 PSMC1 PSMC2
PSMC3 PSMC4 PSMC5 PSMC6 PSMD1 PSMD11 PSMD12 PSMD13 PSMD2 PSMD3 PTBP1 PTBP3 PUF60 PUM2 PURA PWP1 RAB10 RAB1A RAB23 RAB8B RABAC1 RAC3 RACGAP1 RAD18 RAD21
RAD50 RAE1 RALY RAN RANBP2 RANGAP1 RBBP5 RBBP7 RBFOX2 RBM10 RBM14 RBM15 RBM17 RBM39 RBM4 RBM45 RBMX RCBTB1 RCOR1 RER1 RFC2 RFC3 RFC4 RFC5 RIF1
RING1 RIOK1 RNF2 RNPC3 ROCK2 RPL11 RPL12 RPL13 RPL19 RPL22 RPL23A RPL3 RPL30 RPL31 RPL35A RPL36 RPL38 RPL4 RPL7A RPL8 RPLP0 RPRD1A RPS10 RPS11 RPS14
RPS18 RPS19 RPS19BP1 RPS25 RPS27 RPS28 RPS3 RPS4X RPS6KA4 RPS6KB2 RPS7 RTCB RUVBL1 RUVBL2 SACK1D SART1 SCYL2 SEC16A SEC23B SEC24B SEC31B SEH1L SEPTIN7 SEPTIN9 SERPINE1
SETX SF3A1 SF3A3 SF3B1 SF3B2 SF3B3 SF3B4 SF3B5 SFPQ SHOC2 SHROOM3 SKA3 SMARCA2 SMARCA4 SMARCA5 SMARCAD1 SMARCB1 SMARCC1 SMARCC2 SMARCD1 SMARCE1 SMC1A SMC2 SMC3 SMC4
SMCHD1 SMN2 SNAP29 SND1 SNRNP200 SNRNP35 SNRNP40 SNRNP70 SNRPA SNRPB2 SNRPD3 SNRPE SNUPN SNW1 SNX3 SPTAN1 SPTBN1 SQSTM1 SRI SRP19 SRP54 SRP68 SRP72 SRRM1 SRRM2
SRSF1 SRSF11 SRSF2 SRSF3 SRSF5 SRSF6 SRSF7 SSBP1 SSRP1 STAG1 SUGT1 SUMO2 SUPV3L1 SYMPK SYNCRIP TAF12 TAF15 TAF9 TAOK1 TARDBP TBL1XR1 TCP1 TERF2 TF TFCP2
THOC1 THOC2 THRAP3 TIA1 TIAL1 TIMM44 TLN1 TMED10 TMPO TNPO1 TNPO2 TNRC6C TOPBP1 TOX4 TP53 TRAP1 TRIM28 TRIM33 TRIP11 TRIP12 TRIP13 TRUB1 TSG101 TTK TUBA1A
TUBA1C TUBA3E TUBA4A TUBB TUBB1 TUBB3 TUBB4B TUBG1 TUBGCP2 TUBGCP3 TUFM TWF1 TXN U2AF1 U2AF2 U2SURP UBA5 UBE2M UBE2N UBE2Q1 UBL4A UCHL5 UNC45A UPF1 UPF2
USP39 USP48 VASP VAT1 VIM VPS33B VRK1 WAPL WDR18 WDR33 WDR41 WDR48 WDR5 WIZ XPO1 XPO5 XPO6 XRCC6 XRN2 YBX3 YIPF1 YKT6 YTHDC2 YY1 ZMAT5
ZNF326 ZNF638 ZNF768

Link: http://www.ncbi.nlm.nih.gov/gene/9274
